Organism: Homo sapiens
Source: Rat Genome Database disease ontology annotations
Evidence codes: IAGP association of genotype and phenotype

Genes annotated directly (1):
- COL2A1 (collagen type II alpha 1 chain): IAGP from ClinVar PMID:16755660

Disease: Synovial Chondromatosis
Rare, benign, chronic, progressive metaplasia in which cartilage is formed in the synovial membranes of joints, tendon sheaths, or bursae. Some of the metaplastic foci can become detached producing loose bodies. When the loose bodies undergo secondary calcification, the condition is called synovial osteochondromatosis.
Identifier: DOID:9001695
Synonyms: Henderson Jones Syndrome; Reichel's Syndrome; Reichels Syndrome; Reichel Syndrome; Synovial Chondromatoses; Synovial Chondrometaplasia
Parent terms: is a arthropathy
